vein smooth muscle contraction
Homo sapiens, Harmonizome dataset GO Biological Process Annotations 2015

A process in which force is generated within smooth muscle tissue, resulting in a change in muscle geometry. This process occurs in the vein. Force generation involves a chemo-mechanical energy conversion step that is carried out by the actin/myosin complex activity, which generates force through ATP hydrolysis. The vein is a vessel carrying blood away from the capillary beds. (Gene Ontology, GO_0014826)

Link: http://amigo.geneontology.org/amigo/term/GO:0014826
Set type: biological process

Genes (4):
- EDN1 (endothelin 1)
- EDN2 (endothelin 2)
- EDN3 (endothelin 3)
- EDNRB (endothelin receptor type B)
